# regulation of t cell differentiation in thymus

Organism: Homo sapiens
Source: Harmonizome dataset GO Biological Process Annotations
Set type: biological process
Association: gene-biological process associations from curated gene annotations
Measurement: association by literature curation

Any process that modulates the frequency, rate or extent of T cell differentiation in the thymus. (Gene Ontology, GO_0033081)

Genes (21):
- VNN1 (vanin 1)
- FOXJ1 (forkhead box J1)
- EGR3 (early growth response 3)
- FOXN1 (forkhead box N1)
- ZC3H8 (zinc finger CCCH-type containing 8)
- PTPN2 (protein tyrosine phosphatase non-receptor type 2)
- GLI2 (GLI family zinc finger 2)
- ZEB1 (zinc finger E-box binding homeobox 1)
- BMP4 (bone morphogenetic protein 4)
- ERBB2 (erb-b2 receptor tyrosine kinase 2)
- ADA (adenosine deaminase)
- NFKBID (NFKB inhibitor delta)
- CLPTM1 (CLPTM1 regulator of GABA type A receptor forward trafficking)
- ADAM8 (ADAM metallopeptidase domain 8)
- SHH (sonic hedgehog signaling molecule)
- TESPA1 (thymocyte expressed, positive selection associated 1)
- SOD1 (superoxide dismutase 1)
- CAMK4 (calcium/calmodulin dependent protein kinase IV)
- FOXP3 (forkhead box P3)
- IL7R (interleukin 7 receptor)
- IHH (Indian hedgehog signaling molecule)

Link: http://amigo.geneontology.org/amigo/term/GO:0033081
